Organism: Homo sapiens
Source: Harmonizome dataset MiRTarBase microRNA Targets
Set type: microRNA
Association: target gene-microRNA associations from low-throughput or high-throughput microRNA targeting studies
Measurement: association by data aggregation

Genes (1):
- FXN (frataxin)

Gene list: hsa-miR-1270
microRNA 1270. microRNAs (miRNAs) are short (20-24 nt) non-coding RNAs that are involved in post-transcriptional regulation of gene expression in multicellular organisms by affecting both the stability and translation of mRNAs. miRNAs are transcribed by RNA polymerase II as part of capped and polyadenylated primary transcripts (pri-miRNAs) that can be either protein-coding or non-coding. The primary transcript is cleaved by the Drosha ribonuclease III enzyme to produce an approximately 70-nt stem-loop precursor miRNA (pre-miRNA), which is further cleaved by the cytoplasmic Dicer ribonuclease to generate the mature miRNA and antisense miRNA star (miRNA*) products. The mature miRNA is incorporated into a RNA-induced silencing complex (RISC), which recognizes target mRNAs through imperfect base pairing with the miRNA and most commonly results in translational inhibition or destabilization of the target mRNA. The RefSeq represents the predicted microRNA stem-loop. [provided by RefSeq, Sep 2009] (NCBI Entrez Gene Database, 100302179)
Link: http://mirtarbase.mbc.nctu.edu.tw/php/detail.php?mirtid=MIRT007230
